ATF2 (activating transcription factor 2)
Homo sapiens, ChEA3, ReMap ChIP-seq library

Content: genes near the strongest ChIP-seq peaks of the factor, merged over experiments

Putative targets (1453):
SLC25A6, LINC00106, HNRNPC, H4C5, H2BC7, H2AC7, H2BC8, H2AC8, H3C4, ASMTL-AS1, H2AC14, H2BC14, H4C11, TRA2B, H3C10, H3C6, H2AC13, H2BC13, H4C12, TRIM71, H1-3, H4C6, H4C4, H4C8, H2BC10,
H3C8, H2BC15, H4C7, SLAMF1, H2AC15, H3C7, H2BC9, CBX3, SNORA40, HNRNPA2B1, MIR1304, SNORA18, SNORD5, CIRBP, SNORA8, SNORA1, SNORD6, MIR92A1, MIR19B1, SNORA32, MIR20A, MIR19A, MIR18A, MIR17, SNORA25,
BKGD, MIR17HG, FLNA, MIR7-1, CIRBP-AS1, EMD, TENT5B, ZIC2, HNRNPU, MIR6728, ILF3, COX20, ILF3-DT, SLC38A2, TPM1-AS, MIDN, H4C9, H2BC12, H2AC12, PNN, ZIC5, MIR3143, SNORD17, RNU6-285P, SNHG14,
SRSF3, MIR6797, GPR15, TLCD1, FAM174C, DBN1, NEK8, PCBP2-OT1, H2AC11, SNORD107, SNORD72, MIR3064, MIR5047, H2BC11, MGME1, SNX5, ZFP36L1, RNU7-1, LINC00641, PWAR5, SNORD4B, SNORD64, PTPN6, C12orf57, ENO3,
SNORD42A, NPM1, SCARNA9, PFN1, SNORD108, SNORD4A, HLA-DMA, MIR21, QNG1, MIR3912, RNU7-154P, ENO1-AS1, CEP95, POLG2, BRD2, TRAPPC6B, TRNP1, FUS, RPL31, TRAF4, PLEKHG2, ENO1, MIR4530, RPL37, HNRNPK,
RMI1, TERF1, RBM39, OAZ2, SNORD42B, AASS, MIR4647, DDX5, RPS19, PYCARD-AS1, HSP90AB1, CD79A, RPL23A, SFPQ, ZFP36, RCC2, L1TD1, SLC25A11, RPL10, H2BC6, SNORD88B, RNF167, SNORA3B, RNU6-450P, TPM1,
SNORD88A, RAB34, H2AC16, H1-5, SNORA3A, UGP2, ATP5F1D, SLC35B2, HAPLN3, PYCARD, MIR4638, TRIM41, MIR6827, H3C2, SNORD88C, H4C2, H2AC4, IRF4, H3C11, PCBP2, MLLT10, LETM2, FGFR1, ACP4, RPL27A,
SNORD96A, H4C13, AKIRIN1, FBXL18, SKIDA1, MIR25, NEAT1, MIR93, FGF18, MIR106B, COPS6, SNORD37, BCOR, PTOV1-AS2, RMND5B, C19orf48P, RNU6-304P, MIR200CHG, OTX2, AMOTL2, SNORD95, SNORA75, CLDND1, H4C1, MIR200C,
SNORD20, MIR4749, VASH2, PMAIP1, MIR141, MATR3, SIL1, DAPK3, EEF2, LRRC2, RNA5SP195, LINC00678, H3C1, ZNF3, ARHGEF1, CARD6, UBC, H3C12, PTOV1-AS1, H2BC3, H2AC17, MIR5188, H2BC17, OTX2-AS1, MIR4745,
CLP1, SNORD82, YPEL4, MIR4444-1, H3C3, PTOV1, HNRNPA3, MFGE8, LINC00428, PRR7-AS1, RNU6-645P, GCSAM, CRIPTO, MIR1915HG, SHC1, CKS1B, PSAT1, RPS14, MIR4258, CBARP, NSD3, TBC1D17, CD74, MIR3187, HNRNPA1,
CBX5, AP4M1, MIR1915, PRMT1, SNORD12, MIR3925, PXN-AS1, RPLP0, SNORA33, PNKP, KLF6, SNORD100, AKT1S1, LINC00554, SNORD12B, SNORD21, MCM7, RPS16, QTRT1, TMEM277P, GP1BA, IRF3, PRR7, FLAD1, SPAG7,
BCL2L12, CCNL1, SUPT5H, MIR130A, H1-1, SNORD101, MAPRE1, SNORA66, PROCA1, RACK1, RPS12, RPL35, ARPC5L, MIR6835, SNORD12C, RNA5SP155, SLC3A2, NHP2, ADAMTSL4-AS1, SNHG1, SCGB3A2, ARHGDIA, SCARNA12, SNORD25, NFS1,
SNORD26, SNORD27, ZNFX1, ROMO1, SNORD28, RNU7-26P, PDLIM7, ZFAS1, CHD2, SNORD30, SNORA74A, RPGRIP1, WDR1, HMGA1, SNORD22, SNORD84, RPL5, DDX39B-AS1, PTBP1, DDX39B, TRIM7, ATN1, NFKBIE, MIR6864, SRSF1,
MIR3175, ATP6V1G2-DDX39B, RN7SL600P, MCL1, NFKBIL1, MIR6807, MIR6865, CHMP2A, CFL1, ATP6V1G2, MUS81, ACTB, MIR5088, VEZF1, LRR1, RPS29, PHF19, SFRP2, MIR612, HNRNPH1, ZNF608, HNRNPDL, RN7SL473P, LINC02541, ENOPH1,
LENEP, ZNF532, SNORA74D, MRPS18B, RPL9, LIAS, B2M, SNORD117, SNORD35A, SNORD34, PATL2, RPS9, GCN1, SNORD33, PYGO2, SNORD32A, SETD5, TRIM28, H1-2, RNU6-549P, SINHCAF, UBE2M, MZF1-AS1, RAB13, RN7SL525P,
CSNK1E, SNORA67, RPL13A, MIR3188, PPP1R10, SNORD10, JUND, SNORA28, MTHFD2, CD68, JTB, SNURF, THUMPD3-AS1, EFEMP2, PKN3, H2BC5, RN7SKP64, PHB2, RPS27, WDR38, RPS11, EFNA2, SNORA26, ID3, TBL3,
EMG1, MIR4750, SNHG4, TRIM69, EEF1A1, SNORA70, PBLD, SNORA9, LIN28A, JARID2-AS1, HMGN4, SNORA48, RPL23, RN7SL1, MIR4449, MAT2A, SLC39A1, CREB3L4, SNHG15, RAD23A, SNORA21, DANCR, RPL36AL, SNORD35B, SNORD105,
SNORD105B, P2RY11, PPAN, MIR4659A, PPAN-P2RY11, MGAT2, HLA-DQA1, RNF151, MIR567, DDIT4-AS1, RNU6-522P, MIR637, SNORA21B, SNORA31, LINC02362, DDIT4, HNRNPH3, LASP1, DNMT3B, SNORA78, MPDU1, MIR6892, SRSF7, RNU6-826P, SNORA68,
SNHG9, GEMIN6, RPS2, TAGLN, B3GALT4, IER2, STX10, MTX1, ANGPTL6, PTMA, CTSW, ZYX, EIF5, MIR92B, FGF2, ADM5, THBS3, EIF4A1, SNORA62, H1-4, CNN2, P4HB, CTDNEP1, PLPPR3, ELP5,
HEXIM1, NDUFS5, JARID2, SMIM29, LINC01686, SNORA6, FLOT1, GAS5-AS1, HNRNPAB, N4BP3, IER3-AS1, SOX2, SNORA64, TMEM151B, ZMYND8, MIR6832, TRAJ10, BCL11A, RPL18A, NOXO1, PIM1, GFER, RPL18, TRAJ9, MIR1204,
SPHK2, TRAJ11, FBXW11, ZBTB45, IER3, TRAJ12, ZBTB7B, IGF2BP1, ZFP36L2, MIR6873, TRAC, TRAJ7, MYL12B, RNU6-2, RPSA, GABARAP, MIR6515, TRAJ13, MIR1244-1, LINC02332, TRAJ1, HLA-DQB1-AS1, SNORA10, HNRNPL, LINC01126,
TMEM259, TRAJ2, TPT1-AS1, TRAJ6, PFDN6, TPT1, WDR46, MIR150, TRAJ3, MIR6883, TRAJ5, TRAJ14, EIF1, TRAJ4, MIR6737, DUSP10, PER1, MIR6834, TRIM66, DBP, SNORD15B, PIM2, MED29, MUC1, TRAJ16,
H4C16, MYO1G, SET, PAF1, LRRC24, IQCN, PBXIP1, CPT1C, VPS52, PHF23, RPS18, TRAJ17, LINC02363, CALR, ZNF205, PVT1, MIR877, ZSCAN10, MAP3K12, MYL6, SLC35A2, LRRC14, RECQL4, RNU6-927P, TRIM72,
TRAJ18, FTL, PRR13, RN7SL461P, TSEN34, MBOAT7, TRAJ19, LRRN1, RNA5SP146, WDR74, RNU2-2, RGS1, TRAJ20, ZNF213, RNU6-1204P, H2AJ, ZBTB37, TRAJ21, SACK1E, FIBP, LINC00324, CCR7, RN7SL560P, RPL38, TMSB4X,
TRAJ22, SNORD15A, C8orf82, TTYH2, RN7SL353P, ANKRD10-IT1, TRAJ23, TRAJ24, VCL, MYL6B, RGS16, GAS5, TRAJ25, TRAJ32, TRAJ31, TRAJ26, SOX15, TRAJ33, TUBB, TRAJ30, SNORA73B, TARBP2, SNORD61, DLGAP1-AS2, TRAJ34,
ZNF775, RHOH, RPS3, TRAJ29, LINC01816, TRAJ27, CCDC85B, TRAJ28, RGL2, GIGYF1, MCCD1, GADD45GIP1, ALPG, AZU1, SLC33A2, TRAJ35, RPS6, MIR7111, GGCX, VAMP8, CLDN7, DHDDS, ANAPC11, RHOF, FSCN1,
DVL2, MIR3128, TRAJ36, ZNF213-AS1, LINC02288, CRTC2, NDUFB10, ECH1, ID1, H2AC6, HES7, H2BC4, FTH1, CARHSP1, EIF3G, TRAJ37, GTF2I, LINC01089, TMEM184B, SNORA73A, IRX2-DT, RNU6-384P, H3-3A, DENND2D, MALAT1,
SETD1B, CHI3L2, ALYREF, SLC5A5, IRX2, RPS10-NUDT3, RBMX, SLC15A4, FLT3LG, TRAJ38, CHASERR, RPS10, SNORD83A, SNORD83B, SNORA7A, GLUL, ZDHHC5, MYL12A, PLCD3, TRAJ39, KDM2B, CLDN6, HCFC1R1, THOC6, TNFRSF12A,
PHLDA1, CCND2-AS1, RPL10A, MDC1, LTA, PAIP2, SYNGR3, ACBD4, FOS, TRAJ40, JUNB, MID1IP1-AS1, MEF2C-AS2, SNORD38A, MARCHF9, KCMF1, RPL32, RAN, MIR3193, VAMP2, SNHG3, CDK4, RCC1, LINC01962, CCND2,
FARSA, TRAJ41, HEXIM2, MIR623, DUSP12, MIR935, NES, TRAJ42, RPS7, DMRTC2, SRRM2-AS1, CCM2, THTPA, SNORD46, ZFHX2, LYPD4, SNORA38, RN7SL466P, SNORD43, FCGRT, HES3, TRAJ43, ALOXE3, DLGAP1-AS1, SRRM2,
CLDN9, MIR302B, MIR302C, MIR302A, MIR302D, MIR367, DUSP22, RPL3L, APOM, PWAR6, SOCS3, RN7SL28P, BEST4, TRAJ44, ATAT1, SNORA27, SPMAP1, GPR55, BAG6, SNORD55, SNORD102, CACNG8, TRAJ45, MIR9-2, NFE2,
SLC18B1, RNU6-1077P, COPZ1, TRAJ46, SIDT2, SLC29A1, IL21R, GPT, TRAJ47, LMNA, SRSF6, AURKB, LINC01012, PCIF1, RAB11FIP1, THBS1, RPS8, MEX3A, SNORD73A, MID1IP1, HLA-DQB1, RPL3, MIR155, CA11, BHLHE40-AS1,
PSIP1, AKIRIN2, PRAG1, MIR5684, GNB2, SENP3-EIF4A1, H2BC21, MOG, H2AC20, ENO2, BHLHE40, RNY1P11, NFKBIZ, SNORD73B, PYDC1, GRIN3B, TRAJ48, HM13-AS1, PRRC2A, RN7SL236P, AZIN1, RPL21, SCAF1, LINC02340, BAX,
ZFP42, BOLA1, BCAT1, RN7SL390P, H2AC21, SPACA4, KCNC3, REPIN1, SEMA3B-AS1, TNF, SEMA3B, AEN, LRRC2-AS1, TRAJ49, PRDX2, GPR19, HJV, LNPEP, MIR324, CNPY4, TEDDM1, SNORA4, GUCY2C, MIR1181, MIR6800,
MZF1, SENP3, TAF6, SEPHS1, AGAP2, BICDL2, TXNIP, SYNGAP1, SNORA63, TRAJ50, LINC01836, NR1H2, CITED2, PODXL, DPPA4, PCBP1-AS1, SLC29A2, CDKN1B, GAPDH, RPS3A, SNORA81, MIR1248, CUTA, FARSA-AS1, IRF2BPL,
HLA-DRB1, HLA-DOA, MIR9-2HG, RN7SKP127, RPS24, SMIM14, PDE4A, RNU2-62P, ABCA7, H1-6, H4C3, PLK3, B4GAT1, UBE2H, ISG20, LINC00158, MAD2L2, NDUFV1-DT, RN7SL126P, NDUFV1, DRAXIN, BORCS6, RRAS, SNORD24, LINC01703,
CYP27B1, SPATA31J1, SNORD36B, E2F2, RPL7A, IFI35, MED22, SNORD36A, BICRAL, TRIM52, SNORD36C, DAND5, ELOB, MARCKSL1, C6orf47-AS1, TMEM230, ROR1, TRIM52-AS1, LYST, PTP4A2, SNORD2, ICMT-DT, DLG4, RNU6-1251P, MIR6816,
TRAJ52, ICMT, MIR1908, CDT1, ESYT1, GPR3, BBC3, TRAF1, STX5, ZC3H10, RANBP1, JADE1, SKIL, ARID1A, ANGEL2, TCF7L2, EZR-AS1, NOP58, MIR4257, TRMT2A, PGS1, MIR4736, SNORD118, TBCC, MIR3132,
MIR6872, MYMX, ZGRF1, LARP7, RNU1-22P, EZR, MIR6088, SOX13, TMEM107, DLEU2, CDC37, RNA5SP429, HLA-DRA, BRMS1, MIR3138, SH3GL1, LINC02289, RNASEH2A, MIR3190, TNS2, RAB12, EIF4A2, APRT, SLC2A4, MIR4321,
ABCF1, HNRNPD, TSPAN31, PPP1R13L, AMH, POLR1G, ANKRD10, ATXN1, CHAF1A, SAE1, EEF1AKMT3, C6orf47, ARID1B, PPIA, MYB, KLK1, POLR3A, ZC3H4, RPL27, KPNB1, RPL41, TNRC18, RPL37A, C13orf42, RNU4-82P,
PRRC2B, RPL29, SHFL, ENSA, WDPCP, CHPF, LINC01220, FAM131B, AGPAT5, NFKBIA, MIR142, SNORD70, TMEM198, CASC19, MCPH1-AS1, HCG20, C16orf54, CKB, WEE1, CCDC17, RPL11, ACADVL, PWAR1, DDX17, SULT6B1,
GLI2, ARRDC3, PSORS1C3, CLYBL-AS2, CACNG6, AP1G2, JAK3, CEBPZOS, RPL39L, MAILR, TRAJ53, LMNB1, KDELR3, GALK1, LMNB1-DT, HFE, PCNA, CRABP2, MIR4466, DYNLT4, CDS2, C6orf62, BTG2-DT, BCL6, MIR589,
BTG2, METTL1, MOB1A, SNORD109A, PHF21B, AIF1, CCND1, TNFSF13, ZFAND5, TRAJ54, LINC00272, WRAP53, TP53, TMPO-AS1, RPL19, IRF2BP2, TMPO, GPS2, ATF6, TM7SF2, MACC1, ZDHHC12, SRSF10, SURF2, CLEC2D,
VAT1, NME3, PGAM1, SURF1, RRP12, SNORD69, RPS17, RND2, ARRDC3-AS1, TSPOAP1, FHL3, SNORD19B, SAP25, EXOSC1, ZDHHC16, MIR4492, FNBP1, SH2B3, DUSP6, HLA-DMB, RNU7-11P, PLEKHJ1, MSH4, TRAPPC4, INHA,
ZNHIT2, HLA-DPA1, RTN2, LSM4, SNORD57, SNORD49A, SNORD65, MRPS34, SNORD56, SNORD19, EME2, RPS25, GSTP1, CCNL2, SNORD49B, POU5F1, MIR191, MIR425, NDUFAF3, PNRC2, SNORD86, IPO4, ZNF335, COLEC11, EIF5A,
DOK3, NT5C, DALRD3, IKZF2, SF3A2, CACNB1, BIRC2, SNHG29, ADAMTSL4, PHF1, BTBD19, SLAMF7, USP22, UTP11, TIMM17B, SYNCRIP, TMEM253, SRGAP3, HCG11, MARCKS, AHNAK, CCDC9, SNORA51, JADE2, RGSL1,
KANSL1-AS1, MIR4738, C8orf58, NUAK2, MIR6789, LINC00243, LINC01353, YBX2, AFF1, RNF175, CLHC1, UNK, PQBP1, SSTR1, THUMPD3, RN7SL657P, NCOA7, SNORD110, REL-DT, MICOS13, SNORA65, PFAS, HLA-DPB1, MT-ND4L, MT-ND4,
MT-TR, LINC01619, PBRM1, GABBR1, MT-ND3, GPCPD1, MT-TG, GADD45B, RNU6-710P, USP44, REL, RPLP1, TRAJ56, TCF19, BASP1-AS1, MIR6753, NPB, HSD11B1L, CTC1, MT-CO3, PPM1N, ABHD14B, FBXO6, ACY1, MRPL20,
MT-TH, CD164L2, MIR7-2, MT-TS2, ANKRD33B-AS1, MT-TL2, MT-ATP6, MT-ND5, MT-ATP8, RPS27A, MT-TK, ARID5B, BEST1, BTG1, RN7SL2, CCHCR1, RPL15, GATD1, F11R, SNORD45B, POLR2E, POP7, OR2B2, TRAJ57, HIVEP2,
VASP, TMC4, MIR155HG, MT-CO2, MT-TD, MT-TS1, MIR1227, MPND, MBLAC1, MDS2, LINC02397, MSC, MIR4721, AGPAT1, RN7SL541P, MIR1292, RNF5, MIR5004, TM9SF1, GPR153, H3-3B, CXXC5-AS1, SF1, RPL35A, SPEN,
RBM47, MIR6833, CALM2, PBX2, AGER, FBXO24, CSNK2B, FADS1, MT-CO1, MT-TY, NUCKS1, OBSL1, MMP25, MT-TC, ATF4, MT-TN, MIR548AC, MT-TA, RN7SL709P, REC8, MT-TW, STAP2, PCDH1, TEAD3, RBM3,
HSPE1, CIPC, MIR6747, NUCLEOLIN, LSMEM2, RN7SL98P, RNU6-491P, CDH1, IGF2BP3, ASB2, SURF6, CNN1, LILRB3, CXXC5, TRAJ58, BUD31, NOP56, PDAP1, MT-ND2, MT-TM, MT-TQ, DNAAF2, RPL12, MT-TI, NUDT8,
LNCPRESS1, GPR32, ATXN2L, GPSM3, LRSAM1, APOLD1, LRCH4, LTB, CIITA, TSPOAP1-AS1, HSPE1-MOB4, LINC01556, HIF1A, FOSB, HIF1A-AS1, CTSB, ADNP-AS1, MRPL49, TRMT61A, LNCPRESS2, NFE2L3, CCAR2, SNORD45A, LINC01063, SNORD18B,
SNORD18C, MT-ND1, SEMA6A, SEMA6A-AS2, FOSL1, TIPARP, MT-TL1, MT-ND6, FAU, RBM4, MT-TE, MT-CYB, ADNP, SNORD16, SP8, TIPARP-AS1, HMGN2, EEF1G, NPFF, SNAPC5, SNORD18A, SCIMP, PRELID1, OAZ1, RAB24,
FCRLB, TRAJ59, ERCC1, EPHA1-AS1, TSSK3, IDH3B, GPANK1, CEND1, JSRP1, MFSD11, HAPSTR1, SNORD45C, CRLF2, PCBP1, SPRED2, MIR4512, HM13, RIN1, VPS9D1-AS1, RNU6-510P, TUFM, RNA5SP362, SRGN, DRC9, LINC01775,
UBALD2, PRKAA1, MIR636, RNU6-390P, TMEM132A, LMLN, RNU6-608P, RNU6-1004P, MIR330, SNORA77B, SH2B1, FGR, SNORD14E, SLC2A1-DT, SLC25A22, ZNF276, MT-RNR2, MT-TT, EFNA4, SLC2A1, NR4A3, MT-TV, ZNF219, SNORD14D, PANO1,
TIGAR, LINC02570, VPS9D1, SNORD14C, MT-TP, SF3A3, EML2-AS1, RNU6-1, PABPC1, XBP1, ZWILCH, WDR18, TRAJ61, NRROS, PIGX, TRPV2, PGPEP1, RABGGTB, TRNAU1AP, NR1D2, NEURL4, BLK, SRSF2, SNORD48, UPK2,
TAPBP, NANOS3, SNHG32, TCIRG1, PRDM14, ZIC1, SNORD99, NOP14-AS1, RBPMS-AS1, BCL9L, SLC75A1, ECSIT, GRB7, CD37, CD274, NASP, LINC02453, IMPDH2, CD48, CD83, SNX14, DKKL1, GNL3, MIR6875, RPS19BP1,
RPL24, EPHA1, NKIRAS1
